# PMC8339352-Table 1.xlsx-Virus infected-Up-regulated 3

Organism: Homo sapiens
Source: Enrichr library Rummagene signatures
Set type: gene sets mined from supplementary tables of open-access papers
Resource: https://rummagene.com/

Labelled up (39):
AGPS, ARCN1, ATP2A1, BCL2L13, CHIC2, CLIP4, CLOCK, CLTC, DNAJA3, DNM3, FAF2, FAM91A1, GPRC5A, GTPBP2, HGS, HSPA4, HSPA9, HSPD1, IGF2R, ITPR1, LONP1, MUL1, MX1, MX2, NPC1,
P4HA2, PLD6, PTPN1, RAB30, RANGAP1, RPTOR, RUNX1, SERPINA1, SET, SETSIP, SQSTM1, STX1A, VAPA, ZDHHC13

Study: PMC8339352
